# coenzyme A transmembrane transporter activity (GO:0015228)

Organism: Mus musculus
Source: miEAA, GO Annotations indirect mature

microRNAs (14):
- mmu-miR-10a-5p
- mmu-miR-10b-5p
- mmu-miR-1199-5p
- mmu-miR-140-5p
- mmu-miR-1839-5p
- mmu-miR-1912-3p
- mmu-miR-298-5p
- mmu-miR-3062-5p
- mmu-miR-339-5p
- mmu-miR-669h-3p
- mmu-miR-669k-3p
- mmu-miR-697
- mmu-miR-709
- mmu-miR-741-3p
